# Lateral Meningocele Syndrome

Organism: Homo sapiens
Source: Harmonizome dataset DisGeNET Gene-Disease Associations
Set type: disease
Association: gene-disease associations curated from genetic association studies
Measurement: genetic association by data aggregation from genome-wide association and other genetic association studies

Genes (108):
- TP53 (tumor protein p53)
- H4C4 (H4 clustered histone 4)
- H4C12 (H4 clustered histone 12)
- H4C13 (H4 clustered histone 13)
- TIMM8A (translocase of inner mitochondrial membrane 8A)
- SLC12A3 (solute carrier family 12 member 3)
- FZD6 (frizzled class receptor 6)
- H4C14 (H4 clustered histone 14)
- AKT1 (AKT serine/threonine kinase 1)
- ANO1 (anoctamin 1)
- MDM2 (MDM2 proto-oncogene)
- SRF (serum response factor)
- GADL1 (GAD like acidic amino acid decarboxylase 1)
- PSME1 (proteasome activator subunit 1)
- H4C9 (H4 clustered histone 9)
- H4C2 (H4 clustered histone 2)
- OSTN (osteocrin)
- ROR2 (ROR family WNT receptor 2)
- H4C6 (H4 clustered histone 6)
- CD34 (CD34 molecule)
- SRC (SRC proto-oncogene, non-receptor tyrosine kinase)
- MYC (MYC proto-oncogene, bHLH transcription factor)
- PTDSS1 (phosphatidylserine synthase 1)
- AZIN2 (antizyme inhibitor 2)
- RB1 (RB transcriptional corepressor 1)
- ESR1 (estrogen receptor 1)
- ACTG2 (actin gamma 2, smooth muscle)
- DAP (death associated protein)
- CASQ2 (calsequestrin 2)
- NAA10 (N-alpha-acetyltransferase 10, NatA catalytic subunit)
- ACTB (actin beta)
- GAS6 (growth arrest specific 6)
- H4C5 (H4 clustered histone 5)
- CCND2 (cyclin D2)
- H4C15 (H4 clustered histone 15)
- CDK2AP2 (cyclin dependent kinase 2 associated protein 2)
- PTK2 (protein tyrosine kinase 2)
- SMUG1 (single-strand-selective monofunctional uracil-DNA glycosylase 1)
- IFNG (interferon gamma)
- ALDH1A1 (aldehyde dehydrogenase 1 family member A1)
- TP63 (tumor protein p63)
- CARD14 (caspase recruitment domain family member 14)
- PIK3CG (phosphatidylinositol-4,5-bisphosphate 3-kinase catalytic subunit gamma)
- LDHA (lactate dehydrogenase A)
- S100A9 (S100 calcium binding protein A9)
- MKI67 (marker of proliferation Ki-67)
- SF3B6 (splicing factor 3b subunit 6)
- LAMTOR2 (late endosomal/lysosomal adaptor, MAPK and MTOR activator 2)
- HRAS (HRas proto-oncogene, GTPase)
- TP53BP1 (tumor protein p53 binding protein 1)
- H4C8 (H4 clustered histone 8)
- TUBB3 (tubulin beta 3 class III)
- PIK3CB (phosphatidylinositol-4,5-bisphosphate 3-kinase catalytic subunit beta)
- KIT (KIT proto-oncogene, receptor tyrosine kinase)
- STAT3 (signal transducer and activator of transcription 3)
- ELN (elastin)
- SPINT1 (serine peptidase inhibitor, Kunitz type 1)
- KRAS (KRas proto-oncogene, GTPase)
- COMT (catechol-O-methyltransferase)
- RPP14 (ribonuclease P/MRP subunit p14)
- SMTN (smoothelin)
- MIB1 (MIB E3 ubiquitin protein ligase 1)
- DMD (dystrophin)
- MAP2K7 (mitogen-activated protein kinase kinase 7)
- MED12 (mediator complex subunit 12)
- FABP3 (fatty acid binding protein 3)
- CD274 (CD274 molecule)
- PEG10 (paternally expressed 10)
- MYOCD (myocardin)
- PIK3CA (phosphatidylinositol-4,5-bisphosphate 3-kinase catalytic subunit alpha)
- CDSN (corneodesmosin)
- CALD1 (caldesmon 1)
- UVRAG (UV radiation resistance associated)
- PGR (progesterone receptor)
- PIK3CD (phosphatidylinositol-4,5-bisphosphate 3-kinase catalytic subunit delta)
- CFL2 (cofilin 2)
- CKAP4 (cytoskeleton associated protein 4)
- PLAGL1 (PLAG1 like zinc finger 1)
- CSF3 (colony stimulating factor 3)
- NOTCH3 (notch receptor 3)
- PSMB9 (proteasome 20S subunit beta 9)
- DES (desmin)
- TOP2A (DNA topoisomerase II alpha)
- ABL1 (ABL proto-oncogene 1, non-receptor tyrosine kinase)
- TYRO3 (TYRO3 protein tyrosine kinase)
- H4C16 (H4 histone 16)
- BCL6 (BCL6 transcription repressor)
- CSF1 (colony stimulating factor 1)
- H4C11 (H4 clustered histone 11)
- VCAN (versican)
- H4C1 (H4 clustered histone 1)
- SUB1 (SUB1 regulator of transcription)
- H4C3 (H4 clustered histone 3)
- CDKN2A (cyclin dependent kinase inhibitor 2A)
- STAT1 (signal transducer and activator of transcription 1)
- RPE65 (retinoid isomerohydrolase RPE65)
- EZH2 (enhancer of zeste 2 polycomb repressive complex 2 subunit)
- SLMAP (sarcolemma associated protein)
- PTEN (phosphatase and tensin homolog)
- CTNNB1 (catenin beta 1)
- PCNA (proliferating cell nuclear antigen)
- AXL (AXL receptor tyrosine kinase)
- HHAT (hedgehog acyltransferase)
- HDAC9 (histone deacetylase 9)
- MYLK (myosin light chain kinase)
- MVP (major vault protein)
- SPINT2 (serine peptidase inhibitor, Kunitz type 2)
- JAK1 (Janus kinase 1)

Link: https://www.disgenet.org/browser/0/1/0/C1851710
